Stenoderma rufum: curated Gene Ontology annotations
Source: UniProt-GOA
Evidence codes: ISS sequence or structural similarity

mitochondrial inner membrane (cellular component, GO:0005743)
- MT-ND4L (NADH-ubiquinone oxidoreductase chain 4L): located in, ISS
- MT-CYB (Cytochrome b): located in, ISS

respiratory chain complex I (cellular component, GO:0045271)
- MT-ND4L: part of, ISS

NADH dehydrogenase (ubiquinone) activity (molecular function, GO:0008137)
- MT-ND4L: enables, ISS
